FKH1 (forkhead family transcription factor FKH1)
Saccharomyces cerevisiae, TFLink, small- and large-scale evidence

Targets (2064):
ARF3, MRX8, SKN1, GIC2, JJJ3, PLB2, SCC4, KIP1, IMG2, KRE1, HRP1, HOS2, ARP1, SAR1, SGF73, VRG4, FAA1, NSE1, NNF1, ESC2, RSC58, ARO3, FIG1, MUD1, NCS2,
YET2, RPP2B, ERV29, MDG1, YAP6, MCH5, TDA11, GAP1, DPB3, RPS13, SWM1, SPC110, CHA1, RTN2, ARA1, GAT1, RRT14, EXG1, PFK1, DCS1, CSE1, CSN9, PAC10, TAL1, AMD1,
SXM1, LTP1, APN1, SVL3, RRP14, HUT1, RPL32, SET4, RPP2A, WHI4, HMO1, SOD1, GCR1, ERG11, ECM33, SPC42, SLU7, HOS3, CYS4, TRP3, ENV9, PIB1, SPC29, RSM28, SDC1,
APS3, ITT1, DFR1, HIS5, DAL80, FYV5, CPR2, RPS8A, BUD19, SFK1, RPL17A, BEM2, OXP1, PFK26, RTS3, RRB1, TEF4, CUE4, SPL2, SPA2, MUP1, RPL39, RSM18, MET5, RPL21A,
UBR1, BSD2, DUS4, RPE1, KIN3, LEU4, FLO8, SDH4, OPI3, AAR2, CDC11, PEX22, RPL23A, TMA108, FLO11, VMA6, SHM2, CIN8, DOC1, ASI1, VTC3, UBX6, XRN1, NDI1, NDT80,
ISA2, RPA43, VAB2, SVF1, RRP1, UBC8, PAT1, SER33, ARL3, TRS31, SND1, TIM13, CLU1, PSK1, MND1, RPL2A, PPS1, PAI3, TFC1, SWI5, UBA3, VBA3, CDC19, NSR1, CBK1,
EUC1, RPL10, STP3, UTP30, RPL13A, TPO4, UTR2, GPD1, NCE102, DRN1, RSM26, HOL1, VPS60, ATG40, RPA14, HRK1, NPP2, AIM3, AIR2, BAT2, ARG1, DIN7, SAP30, MIR1, RPL8B,
CUP1-1, IDP1, MRPL11, TKL2, UBP5, PBA1, ADH1, FAS2, ARP6, BUG1, RPL27B, GPM1, SAM2, FIT1, BRX1, DNA2, UBC13, BUD14, SKM1, EAP1, BNA3, ATG19, GSY2, MSH4, DGA1,
GUD1, GTT1, SMC4, ZUO1, PRY2, MET4, MSS4, MYO4, DOG2, DUG1, VPS24, GIM4, MRPL27, SND3, RAX2, ERG26, AIM22, TIM21, MHF1, PPN1, YKT6, CDC10, RIB4, STE23, URA2,
ACS1, SML1, VID22, MMR1, SCW10, NUD1, RFU1, GDH3, CDC6, DML1, HMX1, PRP31, CBP6, LYS4, RTT107, ROX1, DUN1, YET3, MRS6, TDA6, STU2, OM45, SCW4, RPS4B, IML3,
SPC19, SPT15, NNK1, CBP4, SIZ1, NIP7, RPL15A, ULA1, OCA5, EST2, SMF2, BUD4, BNA2, PMA1, VMA3, GAS5, IMD4, RPS27A, PTC3, PAC11, HIS4, CRC1, SAM35, HTA1, SAS3,
UTR5, RPS18B, TFB2, SEM1, KIC1, TAT1, NTE1, BDF2, TMT1, FAR10, MOB1, GRX2, NIS1, ATG41, YAP1802, AIM17, MKS1, RPL12B, HSP26, DIF1, SPT7, NRD1, GNA1, PSR2, ULS1,
SEC14, TPO2, SKO1, MED6, RPS17A, ERF2, ECM16, ARG80, LEU1, VMA22, OLE1, ORC3, SPC105, GMC1, UTP22, FUR1, TDA1, TSL1, ERG27, NET1, DBP2, FUS1, RPS28A, CTT1, OPT1,
DAT1, TAF6, PFS1, JEN1, ENO2, PDI1, PTK1, SUN4, MRD1, CIS3, GAL80, HAL1, RSF2, HOG1, PGK1, MDL2, NCP1, EXO5, RPL9B, TIF11, AGP1, TRS20, COG8, CAJ1, HTA2,
UBX5, VIK1, TOS1, MRT4, RKM3, CYC3, TRM2, IRC5, NUP82, NBL1, FIN1, RPL29, SHE1, ECM10, UTH1, RDS3, SIM1, TIF1, TCB3, QDR2, ANP1, TOS4, LSB5, CHO1, OST2,
EMC2, SES1, MSR1, GPX2, VPS71, SST2, SIT4, VPS33, CUE5, COG4, ATP17, ABP140, HSP150, AGX1, RDS2, RPS20, UBI4, RPL4B, TRM11, ADK1, DSE2, YPI1, TOM71, ECM27, SEC31,
BMT6, TPD3, VOA1, SEC72, RFA1, TIM23, CDC53, HYM1, SUR2, RTK1, PSP1, KAE1, CMP2, DIT2, EMC5, RPN1, ALE1, RPL26B, FYV4, SKI6, LEE1, ARE2, ARP4, RFS1, MCM3,
DIP5, PUB1, SLM5, RLP24, EST1, AAD6, GTO1, MED11, RFC1, HEM2, API2, PAM16, RPS1B, YCP4, EKI1, STH1, RPS22B, HHO1, MDM34, MCD4, MCM16, UTP9, RPL40A, NDE2, RRP15,
NOT5, RNH203, SNX3, SYM1, SUP35, APL3, CSI1, CIN4, MRPL32, SUL1, SSB2, THI7, KEI1, HKR1, LOC1, CIT3, DSN1, CRG1, RPN11, HHT1, MSF1, GON7, DUG2, BUD31, PEP5,
AXL1, SNU13, RPL12A, POL5, TRF5, MDJ2, PMP3, CDC40, HSP31, SNT309, PGM1, APM2, ATG32, PDE1, DBP9, BUD28, WSC2, LYS12, SYO1, PYC2, CMS1, DYN3, YAR1, RCN1, GLG2,
RSP5, PLB3, CPA2, EBP2, RER1, ALG14, SSU1, LSP1, CLN1, ATR1, SMX3, MRPL31, VMA21, RCE1, SEH1, YHK8, DIT1, BNA4, REG2, SPO14, GAS1, RPS12, UBP13, ECM13, BOI1,
PRE1, MMS4, YAP5, MET14, SLK19, CTS2, RPL18B, SRP21, POC4, SNF11, GFA1, HOR7, GRS1, ZTA1, RHO3, PAU7, TCD1, USE1, ATP5, TPS1, ARG5, NPL6, MET8, GDB1, IPI1,
CDC4, GOR1, PSH1, DLD3, WAR1, RIB5, RPN7, RRP42, FAB1, RVS167, ERC1, GND1, GCG1, MBB1, REC114, PTP1, HMG2, HHF1, MON1, AGE1, NHP6B, DPP1, VMR1, TOP3, QDR3,
CRP1, GID8, SCJ1, VAC17, YTH1, PYK2, CCT8, MMS2, AHA1, RPL3, PEX6, RPS30A, ZRT1, ARA2, PSY3, PEX3, JJJ2, FLO9, JID1, SNX4, GAR1, RDL1, DNM1, RTC6, RTN1,
RHO4, MIC27, DBP3, YPC1, DAL7, SSP120, VPS51, PRD1, SPO19, GLC7, SIT1, PXA2, YHB1, MCH1, LYS9, LSB1, PRS1, CBP1, CYK3, COG1, GAL3, RPL25, FLX1, RSA3, FAR1,
OST5, BUD9, VPS53, SMI1, CSH1, CAN1, FAA3, CPR4, HTB1, ALB1, TUB3, RNR4, SNF1, ALG13, URN1, ICT1, RIM4, BRN1, DCS2, RPT6, MCH4, HXT5, PRX1, ARL1, DIG1,
KTI11, TRM44, PSK2, GEP3, SBE22, RPS10A, BUB1, STF2, RCF2, IBA57, ATF1, YIP3, COQ6, TMA20, HCH1, TCB2, SIL1, SLX9, THI21, MPC3, CPS1, SHE10, RCR2, VHS1, CTH1,
RAD51, STE2, CTF18, ENO1, COT1, RPS21B, CQD2, PGA2, SAP155, NUP2, ECL1, IDI1, MGS1, SSP1, MLH2, ZPR1, HPF1, FLR1, RPL28, ADE8, BUD2, TIR3, DYN1, EDC1, SOH1,
TIF4632, CDC20, RPS1A, PEX1, MPS1, GGC1, RPL18A, TIM12, GPP2, RPL8A, SDT1, OCA1, PTH2, KTI12, MUM2, GID7, RAS1, PTC7, RPS14A, HIS1, UME6, STB3, DOT6, ZWF1, RPL17B,
CIT2, MSB2, SAY1, MAM33, POM34, TFB3, CYC2, MNN11, RPL31A, GPA1, CMC2, TRS130, PHO23, KNH1, GLC8, TMA10, RSC1, CPR1, GPG1, MHP1, SLX8, SKS1, HOM3, CTR2, ORM2,
VMA2, CUP1-2, ELP6, UBP1, PTH1, WTM1, MET32, ASE1, RPL4A, RPS14B, ESA1, NEO1, PHM8, NUP100, NST1, HSP104, NUP170, MF(ALPHA)2, HXT2, GSH1, HOM2, MDV1, IML2, BOP3, RPS17B,
ACS2, PFK2, VMA1, EGT2, YPS6, RIB3, HMRA2, MAD1, TOS2, TOM70, VTC4, ADP1, SAP4, RPL16B, ALG2, ADE16, YRR1, RPL14A, RPL16A, ADA2, PTP3, HUA2, YPT1, DAD3, ADH4,
PNC1, TIP1, QCR8, RPL41A, DDR48, SRP72, TIR4, HXT11, TIP20, ECM11, TRM13, ATG36, GPM2, KAR3, YSF3, RPS8B, CWC25, SGF29, USV1, ECM3, RPL31B, SCS22, ESP1, NTO1, RPL19B,
POL30, POP3, IME4, TAO3, NPC2, HUG1, RPS10B, AVT4, SBP1, ERG25, SOL2, TOF2, SSS1, TUF1, KRS1, NFT1, VPS73, LDB18, PET8, PDC1, MSN2, COX10, RPL9A, CLN3, SMC5,
RPL40B, ERG5, RNP1, PDS1, NCE103, CDC21, GCN1, RPL24B, RRS1, MTD1, GLO1, VCX1, MTW1, SEC8, HIS2, RPL19A, CGR1, RPS7A, RPI1, RPL5, AIM39, SNF6, HSF1, GCY1, PXR1,
GCV2, PMP1, GDH2, GPT2, MYO1, ISR1, AHP1, PBS2, APM3, BRE4, RGA2, HUA1, DBR1, EMG1, CUE1, MNN4, AAH1, PHO8, SCP160, RPS28B, YBP1, CIN1, MUM3, CUR1, PAC1,
INP1, SPB1, SPO73, TDH3, ERV41, EFM4, GCD2, RPL42B, PMT7, YOS1, PRM3, YSY6, YOR1, RPS0A, MDY2, DCP2, OM14, VPS62, PIR1, ECM25, RPS3, GSY1, TIF4631, VTI1, MOT3,
CCT6, TAF2, HNT1, MRP10, HYP2, GSM1, PKH1, FET4, MNN1, TCB1, HAP2, HYR1, HEM15, CAP1, RAD30, SRP102, RPL35A, IRC15, RPS23A, LAC1, POT1, FMP42, LOT6, SRO77, SOK2,
MSG5, TSR4, FRT1, ADE2, BRR6, DMA1, SWE1, IPP1, ECM1, BET1, GLN4, RPF1, STD1, GRX1, LDS2, PLM2, DGR2, MET6, SIC1, AFR1, SPC2, BRP1, HXK1, UBA2, LIN1,
AFT1, ANB1, PEX25, PKR1, YRB1, LCB3, MTC7, MET22, IQG1, MET3, BAP3, DNF1, CSF1, KRE6, ERS1, LYS20, HXT1, BIG1, YMR1, ATG33, GDI1, ASG7, STM1, DFG16, PMP2,
TMA17, SNF5, NAB2, SED5, SMF1, SWT1, CAF40, SPS4, ADH7, FYV12, RLI1, GLE1, SCS2, LSM8, HTB2, RAV1, FSF1, RPS24A, FAR3, NOP58, FPR1, MSB1, IGD1, SWC4, PBN1,
PCL5, CIK1, SWI1, GCD11, UTP20, ETT1, LCB1, PHO90, DUR1, GAT2, PRY1, HPT1, NEJ1, CIT1, ADE1, TVP18, ASR1, PBP2, PRE10, CHS3, PEP4, PRP19, SPC34, NAT1, SEC28,
QCR6, SLD5, RAD27, RHO5, FOL3, BIR1, FKH2, FIR1, RPN13, YNG2, KAR4, BRR1, PRY3, YPT31, POP6, AIM44, YMC2, SLP1, MVP1, CTI6, RPL33A, HIR2, ERP3, VID24, WSC4,
TFA2, YPR1, CAR2, YEF3, SMB1, PHO4, ENT5, RPS6A, PDR16, PEX7, RTC3, SAG1, SPO12, IRS4, RPS29B, GLO3, RPL27A, TSR1, CLB2, RPL33B, CKS1, ORC4, SPO20, BUD5, MSC1,
TOA1, SYC1, CUP9, RTT101, OTU2, ELO2, PDR11, RRP7, TUM1, HAA1, TPK1, DDP1, MHR1, COG5, PAN6, CLB6, MRPS12, OST4, IGO1, CKI1, KSH1, IFM1, ARP7, ABP1, MPS3,
LAT1, APC1, MRPL39, CWP1, VMA7, TOS8, HRD1, SPG4, SSF2, UBP16, NRP1, GPI14, PST1, DON1, ATP11, PCC1, NDD1, MRM2, SNZ1, MTL1, BNS1, MRPS17, PCL7, ASK1, VPS55,
CLN2, SSH1, DXO1, UNG1, HSC82, MMF1, ICY1, ATP2, INO4, CTK2, COX11, SMC6, PNP1, UTP18, TFS1, NPR2, KTR4, GCN4, YGP1, PGA1, MSN4, SAM1, DAS1, CSI2, TIR1,
HMS2, ASF2, RPL7A, RRP8, HST3, MRH1, IMP3, RPS2, RPS26A, KEG1, IKI1, PZF1, VMS1, BUB2, GLY1, ESC1, SPC97, UGO1, SRC1, CLB3, ISD11, OPT2, SEG1, NHP2, TUP1,
YMC1, ARG7, THI73, ERV14, RPN12, UBC4, MIT1, ACK1, ADE17, LCB4, CAF20, SFG1, SSN8, PAD1, REX2, NOG2, CWP2, MCR1, DRE2, SED1, CMD1, SEC4, AIM25, CYR1, RBA50,
SCS3, EMI2, AMA1, RPO26, BUR6, LSM6, FAP7, MTH1, GRC3, MRPS35, BUD8, RTP1, KAR5, UFD4, NGL3, NUP133, MOD5, MKK1, APE2, SPO74, GIS4, YOP1, TYE7, RNR2, IDH1,
MOT1, ERP2, GLC3, SEC39, PEX31, SER3, RPL36A, RBS1, HXT6, GEP5, FKS1, YCG1, ZRG8, YKE2, SLN1, PUS7, RMI1, MTC3, VID27, HSH49, XKS1, TEX1, ALK1, NDE1, FCY1,
KIP3, SRB4, GYP6, TLG1, TGL1, RPL14B, YPT10, MET13, PMC1, GIC1, RPA34, SPC24, RPM2, VBA4, CDC39, THP3, FRE6, RRG9, DSE1, HXT7, RSM22, LEU2, TPA1, TMA16, MEF2,
UME1, CPR7, RGI1, CYB5, MFA2, RPL37A, MRPL10, OCA2, UFD1, MTC4, SSP2, ISU1, SEC22, SHO1, SRS2, SPC1, SKN7, RPL6A, OPI1, LSM5, ATG31, CDC50, ERV2, YAH1, SPG5,
PCL9, IXR1, SPC98, YTM1, REB1, COX4, AIM36, PDS5, STP4, HXT3, PHO3, YHP1, AYR1, RPS19A, AMD2, PEX34, ECM15, RRP40, HED1, SUA5, CUL3, HSP42, NUP1, ALG1, TIM18,
RTS2, RGS2, IML1, VAM3, MIC10, RPS23B, KAP95, YKU80, SET5, TRP1, RPS15, PMT3, RIA1, ALG7, RML2, LYS1, PUP3, GLN1, PRT1, PCL1, SNA2, SDS3, IMA2, MIP6, FHL1,
PUP1, VPS8, PET127, KAR2, VPS64, SSU72, CDC34, MTQ1, SLG1, ECM32, BAP2, BFA1, HSL7, TUB1, SLX5, TEF1, CAR1, IRC13, KSS1, TIR2, APE1, FPR4, MTG1, CDD1, NIT1,
RPS16A, AIM34, PHO84, GLK1, PCL8, RPS25B, COX15, BUD22, GSH2, JLP2, GMC2, PET112, TRM82, PSO2, DPH6, PRP11, SDS23, RAD7, MFB1, SSD1, STE4, ARF1, HIF1, RAS2, MTQ2,
HFM1, MET28, AIM46, ABF1, MIX17, SUT2, RPL26A, CIN2, RPL6B, CDC7, SRB7, TMA22, HXT4, SAC3, IMD3, SOP4, RPS22A, RIM15, RPS16B, SMC1, ALG9, EPT1, CCW14, ERG6, PRB1,
HBN1, RPS30B, AAC3, MDH2, VMA8, HSP78, STR3, RLP7, PHM6, TRX2, HSL1, OAC1, RHO1, ARG3, LCD1, HSP30, ZEO1, CLB1, KEL1, ERG28, MET2, RAD53, PRE7, POA1, TEL2,
TMN2, MCM1, MRPL38, PFA5, SSB1, ESF2, MGM1, SHR5, ECM30, RPL22A, TOM6, STE14, GIT1, SPR3, GTT2, GLG1, QDR1, RPL20B, KIN4, AIM45, RTC2, NOP56, MIX14, KTR3, ECM19,
UTP6, BNA7, HAP5, TRS120, VHS2, MDM32, DSF2, FRD1, CFD1, CYB2, YPK1, RRD2, LDS1, FRS2, MDM1, PET191, TRZ1, GTO3, SLO1, PGM2, GEA1, ACE2, UFO1, FSH1, ARC35,
TYR1, TPI1, AIM11, TVP15, BUD3, NSA2, FUB1, TAD2, CDA2, AAD16, EFT1, YCK2, DDR2, ILV3, CHL4, TVP23, AIM20, RPL42A, STI1, ORC6, VPH1, RET2, TFA1, MATALPHA1, MIG2,
CMK1, GRX3, RMR1, PUT4, FRK1, VMA10, RPL38, PEX8, ILV2, CCW12, FLC2, PDR17, SPO1, NUP49, JHD1, GOS1, MFM1, LDB16, RAD17, PTR3, FET3, IKS1, DRS1, URA3, YML6,
TPS2, MTC6, ATP19, UBA1, TOS6, INO1, MYO2, MUP3, ATO3, SEC23, RPL36B, PBI2, URH1, ARP5, SRV2, RPL7B, CGI121, PRE4, SIP18, YRA1, SRB6, STO1, NUP57, FMP33, ACL4,
DBP6, PIC2, MCK1, GPB2, CDC45, PUN1, RPS21A, ZIP1, TFC3, RAD9, RPL20A, SUT1, CLB4, LHP1, RSC8, ATG12, GMH1, CPA1, NRG2, VHR2, BNR1, RPL15B, HTZ1, UGA1, STE12,
PCL10, BUD20, SEC20, TFG1, RPL1B, GYP1, ASK10, CDC26, SDS24, YCS4, PBP4, SSK1, RRT8, RPP1B, USB1, RPS27B, SUI1, ARF2, GBP2, FIS1, CKB2, NKP1, COS9, SHH3, SUL2,
RPP0, AVT2, RPS11B, FES1, YCK1, GTT3, COR1, PBY1, NUP145, YHC3, AHT1, ICL1, SCT1, CYC7, BDF1, URA6, SWC5, PHO5, OPY2, SNA3, YCK3, PHO11, SUR7, DAL82, BBC1,
ROX3, RPS29A, ABF2, RPA190, GUF1, RTT105, RPS6B, ASC1, RPS26B, SSA1, MDE1, TEM1, DUT1, FLO1, SNA4, YRM1, LNP1, TRM112, BGL2, TIF3, RPB3, RPL24A, SBH1, MLP1, COQ10,
CHS2, ASI2, MET17, INP2, UFE1, SOD2, MPC54, CDC15, SLD2, UBP6, SGS1, GRE3, VMA9, FZF1, PET9, MKK2, MSH3, VTC1, BSC5, SDO1, ECM29, ARO10, RNR1, FRS1, ALG3,
WHI2, VPS38, MSN5, YVC1, RPS11A, TSR3, RPS4A, HEM4, SSO2, CSR1, SKI7, PPM2, ACC1, UTP23, AUS1, SMF3, CBF2, PHR1, CRT10, SMY1, BMH2, RUD3, SPO75, TIF5, HMRA1,
TFC4, MDM12, ISW2, RTC4, PLP2, GAS3, PIR5, IES6, RNR3, NAM2, BNI5, AFG2, NPL3, TUS1, ATG22, PTC6, SLM4, RPL13B, GAD1, ARG4, CBS1, AQY1, COX8, IZH1, RPS19B,
ISA1, RPL23B, CYC8, SCW11, SRL1, TIM10, AIM10, BUD21, NUP120, SLA2, DBF2, SAT4, RPS18A, RPS25A, MEP1, RAP1, TAD3, PTR2, TOM20, NPR3, AMS1, CRH1, ERP4, VNX1, UPS2,
CTF19, HTS1, ISC10, ARK1, FRE1, CWC2, GLO4, TDH2, RRT5, IME1, MMM1, ALR2, SUB2, YAP1801, WWM1, CAM1, IRC22, SVS1, RKI1, SRP68, MET16, GPD2, NOC2, RHB1, PRP18,
PDA1, OSH7, TUB2, GTS1, MET10, MNN5, SMC2, MDM35, VMA13, TRM8, GNT1, RIB1, HXK2, ELO3, OSW7, RPL34B, HEM12, ENT2, COX23, RPC17, RPL1A, CMC4, CHA4, MATALPHA2, AQR1,
TRX1, ABZ2, JSN1, CYM1, IMD2, GPP1, EFB1, PRM7, GPH1, PHO87, FHN1, SHP1, EMI1, PRC1, NRM1, KTR1, ECM22, VPS54, VPS72, RPN10, RPL2B, MSM1, MET1, RPL30, SAS2,
FTR1, RIM20, RPS9B, ATG23, MIA40, CDC5, SGE1, MAE1, RPS31, NAN1, YGK3, NAT4, ATG27, RSB1, TOP2, TFC6, YNG1, ADE3, RPL21B, PAN2, RPL43A, SET1, RRM3, MNT2, BAR1,
PHO12, AIM26, PER33, BNA1, PET123, BMH1, HSP82, RPS5, SIF2, TDH1, GUA1, FPK1, ILV5, TFG2, JHD2, ADH5, ARO2, PRM8, REC107, CAF4, VMA11, PET54, ADD37, HCM1, DCC1,
GAA1, PIS1, PIN2, YTA7, CSM1, ATG26, RPD3, TDA7, LRG1, HAS1, SSA4, ECT1, ICS3, LCL2, AVT6, AMN1, NMD5, NAT3, LYS21, ENT3, SUE1, RAD28, ACO2, MIG1, PHO86,
MPS2, SEC24, ICS2, INM1, RPS7B, COF1, COX17, IAH1, UTR4, CDS1, GAC1, BOS1, AIM14, RTT10, PAF1, STE18, GPI17, YMD8, SRY1, SAM4, AAD15, GYL1, TIM9, TYW1, THO1,
PIN4, WHI3, NEW1, RPC19, DIC1, SEC65, FKS3, CYC1, RPL35B, UTP4, TAF8, STP22, PGI1, INP52, MGA1, PAN1, CWC22, RIM8, NDC80, PDR5, RPS24B, GTB1, MRS3, BSC1, RPL37B,
AAT2, BRE5, MAG2, TRS85, KDX1, THO2, SEC61, YIP5, ALK2, VMA5, BRO1, MEC3, CMC1, ADE12, SGO1, MCD1, TIF35, CTS1, SSY5, TRP4, NAM8, PDC5, YPT53, FKH1, RPL11A,
CYT1, YDJ1, TKL1, MEC1, NSL1, MIH1, MGE1, CDC14, ALD6, ESL2, SIR4, SEC59, HSP12, RPP1A, GRX7, SSK22, PYC1, POX1, GAS2, SAP190, UGP1, YPS7, RPL11B, RPS9A, PES4,
RPB5, UGA4, ECM5, KIP2, EDC3, HAC1, HSK3, CHS7, POL3, FMP48, TSC13, TEC1, CHC1, ALG5
